Ectromelia
Homo sapiens, DisGeNET, all sources

UMLS: C0013589
Class: Congenital Abnormality

Score below 0.1, mostly text-mined (30):
- CSF2 (colony stimulating factor 2)
- IFNA1 (interferon alpha 1)
- IFNA13 (interferon alpha 13)
- IL18 (interleukin 18)
- TNF (tumor necrosis factor)
- IL18BP (interleukin 18 binding protein)
- TLR9 (toll like receptor 9)
- ANXA1 (annexin A1)
- FCN2 (ficolin 2)
- GCHFR (GTP cyclohydrolase I feedback regulator)
- GZMA (granzyme A)
- GZMB (granzyme B)
- HSPA1B (heat shock protein family A (Hsp70) member 1B)
- IFNG (interferon gamma)
- IL12A (interleukin 12A)
- KITLG (KIT ligand)
- MNAT1 (MNAT1 component of CDK activating kinase)
- MYD88 (MYD88 innate immune signal transduction adaptor)
- SERPINB9 (serpin family B member 9)
- SKP1 (S-phase kinase associated protein 1)
- TLR4 (toll like receptor 4)
- CUL3 (cullin 3)
- CDK5R1 (cyclin dependent kinase 5 regulatory subunit 1)
- TLR7 (toll like receptor 7)
- ERVK-6 (endogenous retrovirus group K member 6, envelope)
- CDCA5 (cell division cycle associated 5)
- ESCO2 (establishment of sister chromatid cohesion N-acetyltransferase 2)
- STING1 (stimulator of interferon response cGAMP interactor 1)
- UPK3B (uroplakin 3B)
- ERVK-32 (endogenous retrovirus group K member 32, envelope)
